# StemCell_Wagner04_18genes

Organism: Homo sapiens
Source: GeneSigDB
Tissue: Stem Cell
Study organism: Human
Platform: Custom cDNA Array
Source paper: PMID 15090461, Table41

Table 4. Genes down-regulated more than 4-fold in the SDF versus FDF The Log2 ratios of SDF/FDF were the average values of 6 hybridizations in 3 experiments. Error estimate is given as SD. Probability of differential gene expression in relation to all high-quality signals was determined with the Student t test. Accession numbers from GenBank are provided. * P < .001. † P < .0001. ‡ P < .01.

Genes (17):
ADD2, AEBP2, ALAS2, APOC1, ATP7B, CBS, CD36, CDH1, CHST2, FST, HBB, HBE1, HBG1, HBG2, KLF1, TRIB2, XK
